abnormal nervous system tract morphology
Mus musculus (genes given as human orthologs), Harmonizome dataset MPO Gene-Phenotype Associations

any structural anomaly in the structure of any bundle of myelinated nerve fibers following a defined path through the brain and/or spinal cord (Mammalian Phenotype Ontology, MP_0000778)

Link: http://www.informatics.jax.org/searches/Phat.cgi?id=MP:0000778
Set type: phenotype
Association: gene-phenotype associations from phenotyping studies of knockout mice
Measurement: association by various assays depending on phenotype

Genes (129):
- ABI2 (abl interactor 2)
- AKT3 (AKT serine/threonine kinase 3)
- ALS2 (alsin Rho guanine nucleotide exchange factor ALS2)
- ANK2 (ankyrin 2)
- AP3B1 (adaptor related protein complex 3 subunit beta 1)
- AP4E1 (adaptor related protein complex 4 subunit epsilon 1)
- APP (amyloid beta precursor protein)
- ARHGAP35 (Rho GTPase activating protein 35)
- ARHGAP5 (Rho GTPase activating protein 5)
- ARX (aristaless related homeobox)
- ATOH7 (atonal bHLH transcription factor 7)
- ATR (ATR checkpoint kinase)
- BHLHE22 (basic helix-loop-helix family member e22)
- CABLES1 (Cdk5 and Abl enzyme substrate 1)
- CACNB3 (calcium voltage-gated channel auxiliary subunit beta 3)
- CANX (calnexin)
- CASP9 (caspase 9)
- CD81 (CD81 molecule)
- CDK5R1 (cyclin dependent kinase 5 regulatory subunit 1)
- CELSR3 (cadherin EGF LAG seven-pass G-type receptor 3)
- CHD7 (chromodomain helicase DNA binding protein 7)
- CHN1 (chimerin 1)
- CLCN2 (chloride voltage-gated channel 2)
- CLIP2 (CAP-Gly domain containing linker protein 2)
- CNTNAP2 (contactin associated protein 2)
- COMMD3-BMI1 (COMMD3-BMI1 readthrough)
- CRPPA (CDP-L-ribitol pyrophosphorylase A)
- CTNNB1 (catenin beta 1)
- DCC (DCC netrin 1 receptor)
- DCLK1 (doublecortin like kinase 1)
- DHCR7 (7-dehydrocholesterol reductase)
- DRAXIN (dorsal inhibitory axon guidance protein)
- EBF1 (EBF transcription factor 1)
- EFNB1 (ephrin B1)
- EFNB2 (ephrin B2)
- EFNB3 (ephrin B3)
- EIF4H (eukaryotic translation initiation factor 4H)
- EMX1 (empty spiracles homeobox 1)
- EMX2 (empty spiracles homeobox 2)
- EN1 (engrailed homeobox 1)
- ENAH (ENAH actin regulator)
- EPHA4 (EPH receptor A4)
- EPHA8 (EPH receptor A8)
- EPHB1 (EPH receptor B1)
- EPHB2 (EPH receptor B2)
- FBXO45 (F-box protein 45)
- FEZF2 (FEZ family zinc finger 2)
- FGF2 (fibroblast growth factor 2)
- FGFR2 (fibroblast growth factor receptor 2)
- FOXC1 (forkhead box C1)
- FYN (FYN proto-oncogene, Src family tyrosine kinase)
- FZD3 (frizzled class receptor 3)
- GALC (galactosylceramidase)
- GAP43 (growth associated protein 43)
- GFAP (glial fibrillary acidic protein)
- GLI3 (GLI family zinc finger 3)
- HESX1 (HESX homeobox 1)
- HOXB13 (homeobox B13)
- HSF1 (heat shock transcription factor 1)
- HSPA5 (heat shock protein family A (Hsp70) member 5)
- HSPD1 (heat shock protein family D (Hsp60) member 1)
- HTT (huntingtin)
- ITSN1 (intersectin 1)
- KIF1B (kinesin family member 1B)
- KLF7 (KLF transcription factor 7)
- L1CAM (L1 cell adhesion molecule)
- LHX5 (LIM homeobox 5)
- LRP2 (LDL receptor related protein 2)
- LYNX1 (Ly6/neurotoxin 1)
- MAN2C1 (mannosidase alpha class 2C member 1)
- MAP1B (microtubule associated protein 1B)
- MAP3K12 (mitogen-activated protein kinase kinase kinase 12)
- MAPK8IP3 (mitogen-activated protein kinase 8 interacting protein 3)
- MARCHF7 (membrane associated ring-CH-type finger 7)
- MARCKS (myristoylated alanine rich protein kinase C substrate)
- MARCKSL1 (MARCKS like 1)
- MID1 (midline 1)
- MSI1 (musashi RNA binding protein 1)
- MSX1 (msh homeobox 1)
- MYCBP2 (MYC binding protein 2)
- NAPA (NSF attachment protein alpha)
- NDST1 (N-deacetylase and N-sulfotransferase 1)
- NFIA (nuclear factor I A)
- NFIB (nuclear factor I B)
- NFIX (nuclear factor I X)
- NIPBL (NIPBL cohesin loading factor)
- NMNAT2 (nicotinamide nucleotide adenylyltransferase 2)
- NOS2 (nitric oxide synthase 2)
- NPAS3 (neuronal PAS domain protein 3)
- NPC1 (NPC intracellular cholesterol transporter 1)
- NR2E1 (nuclear receptor subfamily 2 group E member 1)
- NR2F1 (nuclear receptor subfamily 2 group F member 1)
- NRP1 (neuropilin 1)
- NRP2 (neuropilin 2)
- NTN1 (netrin 1)
- PAX2 (paired box 2)
- PAX6 (paired box 6)
- PFDN1 (prefoldin subunit 1)
- PITX2 (paired like homeodomain 2)
- PLXNA4 (plexin A4)
- PRDM8 (PR/SET domain 8)
- PURA (purine rich element binding protein A)
- ROBO1 (roundabout guidance receptor 1)
- ROBO3 (roundabout guidance receptor 3)
- RPGRIP1L (RPGRIP1 like)
- SEMA3B (semaphorin 3B)
- SEMA3F (semaphorin 3F)
- SIM1 (SIM bHLH transcription factor 1)
- SLC12A6 (solute carrier family 12 member 6)
- SLC17A5 (solute carrier family 17 member 5)
- SOX2 (SRY-box transcription factor 2)
- SOX3 (SRY-box transcription factor 3)
- SUZ12 (SUZ12 polycomb repressive complex 2 subunit)
- TERT (telomerase reverse transcriptase)
- TMEM67 (transmembrane protein 67)
- TOR1A (torsin family 1 member A)
- TSKU (tsukushi, small leucine rich proteoglycan)
- TUBB2B (tubulin beta 2B class IIb)
- TUBB3 (tubulin beta 3 class III)
- ULK4 (unc-51 like kinase 4)
- UNC5C (unc-5 netrin receptor C)
- USP14 (ubiquitin specific peptidase 14)
- VANGL2 (VANGL planar cell polarity protein 2)
- VAX1 (ventral anterior homeobox 1)
- WASF1 (WASP family member 1)
- WDR47 (WD repeat domain 47)
- ZDHHC13 (zDHHC palmitoyltransferase 13)
- ZIC2 (Zic family zinc finger 2)
- ZNF423 (zinc finger protein 423)
